Organism: Homo sapiens
Source: Enrichr library Rummagene transcription factors
Set type: gene sets mined from supplementary tables of open-access papers
Resource: https://rummagene.com/

Genes (29):
- FPR1 (formyl peptide receptor 1)
- G6PC3 (glucose-6-phosphatase catalytic subunit 3)
- G6PD (glucose-6-phosphate dehydrogenase)
- GATA2 (GATA binding protein 2)
- GFI1 (growth factor independent 1 transcriptional repressor)
- HAX1 (HCLS1 associated protein X-1)
- HMOX1 (heme oxygenase 1)
- ICOS (inducible T cell costimulator)
- IFIH1 (interferon induced with helicase C domain 1)
- IFNAR2 (interferon alpha and beta receptor subunit 2)
- IFNGR1 (interferon gamma receptor 1)
- IFNGR2 (interferon gamma receptor 2)
- IGLL1 (immunoglobulin lambda like polypeptide 1)
- IGLL5 (immunoglobulin lambda like polypeptide 5)
- IKBKG (inhibitor of nuclear factor kappa B kinase regulatory subunit gamma)
- IL10 (interleukin 10)
- IL10RA (interleukin 10 receptor subunit alpha)
- IL10RB (interleukin 10 receptor subunit beta)
- IL12B (interleukin 12B)
- IL12RB1 (interleukin 12 receptor subunit beta 1)
- IL17F (interleukin 17F)
- IL17RA (interleukin 17 receptor A)
- IL1RN (interleukin 1 receptor antagonist)
- IL21 (interleukin 21)
- IL21R (interleukin 21 receptor)
- IL2RA (interleukin 2 receptor subunit alpha)
- IL2RG (interleukin 2 receptor subunit gamma)
- IL36RN (interleukin 36 receptor antagonist)
- IRAK1 (interleukin 1 receptor associated kinase 1)

Gene set: PMC6797824-Table 3.DOCX-0-FOXP3 FOXP3
Study: PMC6797824
